# mammillary axonal complex development (GO:0061373)

Organism: Mus musculus
Source: miEAA, GO Annotations indirect mature

microRNAs (31):
- mmu-miR-297a-5p
- mmu-miR-466p-5p
- mmu-miR-141-3p
- mmu-miR-19b-3p
- mmu-miR-200a-3p
- mmu-miR-466k
- mmu-miR-1198-5p
- mmu-miR-429-3p
- mmu-miR-1187
- mmu-miR-26a-5p
- mmu-miR-192-5p
- mmu-miR-599
- mmu-miR-466l-5p
- mmu-miR-297c-5p
- mmu-miR-200c-3p
- mmu-miR-466d-5p
- mmu-miR-1970
- mmu-miR-215-5p
- mmu-let-7b-5p
- mmu-miR-466a-5p
- mmu-miR-324-3p
- mmu-miR-17-5p
- mmu-miR-200b-3p
- mmu-miR-466e-5p
- mmu-miR-511-3p
- mmu-miR-297b-5p
- mmu-miR-466i-5p
- mmu-miR-183-5p
- mmu-miR-301b-3p
- mmu-miR-666-5p
- mmu-miR-338-5p
